Organism: Macaca mulatta
Source: Gene Ontology annotations
Aspect: molecular function
Evidence codes: IEA electronic annotation

Genes annotated directly (1):
- ALOX12B: enables, IEA

GO term: arachidonate 8(R)-lipoxygenase activity
Catalysis of the reaction: arachidonate + O2 = (5Z,8R,9E,11Z,14Z)-8-hydroperoxyicosa-5,9,11,14-tetraenoate.
Identifier: GO:0047677
Parent terms: is a oxidoreductase activity, acting on single donors with incorporation of molecular oxygen, incorporation of two atoms of oxygen
